MOLT4
Homo sapiens, Harmonizome dataset BioGPS Cell Line Gene Expression Profiles

Set type: cell line
Association: gene-cell line associations by differential expression of gene across cell lines
Measurement: gene expression by microarray

High expression (1613):
ITGA4, DENND2D, CRABP1, AIF1, TRBC1, ERG, IGLL1, VAV1, NEIL3, DNTT, STAT5B, RASGRP1, ZNF428, BAHCC1, TMEM131L, ITM2A, ABCG1, ZNF813, OR3A3, LIG3, ANKRD36, LPAR6, LIMS2, H3C7, EPO,
LDLRAD4, ADA2, GRAP2, AP4M1, IRX4, ZNF93, ALDH1A2, RHOH, TPO, TSHR, UBASH3A, AIPL1, ETV6, SP4, ZAP70, IL2RG, NUDT18, KLKB1, TRAT1, GFI1, OGN, PECAM1, GIMAP5, GIMAP6, MYOM2,
MYOM1, CRCT1, BCL7A, VPREB1, NINJ2, SMA4, NDST3, DNASE1L2, CD1E, CD1B, ZNF747, CD96, CD2, SIX6, GJA4, ITK, PIK3CG, MAL, ARHGAP4, PRKCQ, IL4, LEF1, CFTR, PRR3, CCR9,
MYB, PELI2, ZNF528, BCL11A, BCL11B, FKBPL, BEND5, YPEL1, RAG1, TOX, RPS3A, RAG2, SPSB3, E2F1, XRCC3, PVRIG, NXT1, CUL9, MLLT10, NCAPH2, N4BP2L1, LRRC14, ZMAT5, TCF7, ZNF184,
TNFRSF4, GH2, NUBP2, ARHGEF6, DNAAF1, FYB1, SRPK2, MMP26, CASP6, ADA, LSM4, PARP16, USP20, TFDP2, LSM2, SEMA4D, EFCAB6, GSDMD, OSGEP, TBCD, PRMT7, SMARCB1, HADH, RCBTB2, H1-3,
ZNF43, JARID2, NOTCH1, EDEM1, EEF1D, KATNB1, NDUFA13, GPBP1L1, MED28, UBR7, SOX4, RRP9, RAD54L, APEX1, R3HCC1, ALKBH4, SSBP2, CYFIP2, STAU2, ASF1A, AIP, GRK6, SEPHS1, MUTYH, SMARCE1,
DRD1, PRKAB1, EIF3G, CNPY3, NKAPD1, ARFGAP1, PLEKHO1, SGF29, ZNF32, UBE2D3, PSMB10, HPF1, CASC3, INTS12, ARL6IP4, ZNHIT3, STMN1, SLC12A1, ASAP1-IT1, DPY19L2P2, IDH2, VPS28, TMEM160, DHPS, CRBN,
MFHAS1, HOMER1, RNASEH2B, TMSB15B, LRRC75B, FXYD2, RAP1GDS1, ZNF253, TLE5, ICE2, SIVA1, MSL2, LGALS9, SH2D1A, GTF2H4, CTSG, STAT5A, PTPRCAP, CXCR4, LCT, GNA15, LRRC36, ZKSCAN4, ZNF671, LST1,
CBFA2T3, APOL5, CD8A, FAAP100, SLIT1, CD3D, CD3E, CD3G, NFE2, LCK, DHX35, MDFI, MYL4, IKZF1, PARD6A, PPP2R3B, CORO1A, CD1D, CD1C, CD1A, RAB4B, CMAHP, SH3TC1, GUCY1A1, ARHGAP15,
LY6H, TSPAN7, FKBP5, ZNF345, WWOX, EPHB6, TNFSF11, PTCRA, ZNF81, CD5, PBRM1, SETMAR, GUK1, HERC5, CYTH1, MXD3, EPM2A, ANAPC15, TIMM44, ADCK2, FLJ11710, PAFAH1B3, KIF22, B3GNT2, ARF5,
SMR3B, OR2J2, PTPN3, RALY, HNRNPA0, OSTF1, ABT1, RPA4, GCDH, CCND3, CSTF1, TCP1, LRCH4, ACOT8, ZNF232, ZNF771, CTCF, FRG1, HGFAC, BEX1, NOP53, SSBP3, CPSF4, EVL, MAGIX,
RMI1, ARHGEF10, KANSL2, ZNF443, ULK4, H4C11, IRF1, HRH4, LIG1, PTCH2, CAMKK2, RB1, SSTR4, RFC4, LSM7, ATF5, CNOT7, OR7A10, C9orf78, PDE6D, H4C3, RAB28, ZGPAT, AHI1, GMEB1,
FNBP1, DCK, MARS1, YJU2B, RAE1, TRIM13, ELOVL5, TRMT2A, RUNX1, NKX3-1, GRAP, CXXC1, MAT2B, PDSS1, NRF1, C17orf75, CDKN2D, ACTR1B, PRKCH, LYRM4, NLE1, PCIF1, MYBPC1, GML, FARSA,
COX7A2L, TMSB15A, SLA, CNKSR2, ABHD17B, LY6G6C, CD247, ITGB2, CHI3L2, HSD17B3, LAIR1, RUNX1-IT1, HDAC4, LIN28A, BIN2, TRAF3IP3, ATP2A3, GMFG, TAL1, MFAP4, RPLP2, LMO2, TRAV8-3, CASP2, GFRA4,
CCRL2, CHRNG, FMNL1, CES3, GNB1L, SELL, RPL10L, HAPLN2, CFAP410, ZNF667, SLC1A7, FAM106A, ZNF74, ZNF22, PLCL1, GPR63, COPS7B, AAR2, MRPL48, DHX8, HCFC1, APBB1IP, ARHGDIB, SHQ1, HEMK1,
TAS2R9, PPP2R5D, PBX2, FCHSD2, C1QTNF3, CTNNBL1, NAA40, TMEM151B, ASRGL1, LCP2, RANBP3, PIN1, CDC45, ZNF76, BDH2, SMPD2, LAX1, ZNF3, RAB40A, ZNF212, ZNF107, MCM5, WDR76, ZNF280B, ICAM2,
UBTF, RECQL4, TMEM39B, FAN1, GID8, MED16, PCNA, SCN1A, ASH2L, FDFT1, CENPM, APOL2, NSMCE4A, SATB1, ZNF140, FGF7, PPIH, MTF2, ITGAM, ABHD8, DEF6, CCDC28B, ZNF234, SUZ12, USP39,
PIAS1, KIF2A, TTF1, ATF4, IFNAR2, S100A12, UBXN1, WTAP, PDE6G, CHD1, RBBP4, HSD3B2, SNRPE, APOF, HIRIP3, ASB8, MYL7, RNF5, MRPS18C, SELPLG, CRP, ZNF266, NECAB2, PSME1, KLHDC3,
DDX39A, PNLIPRP1, ARHGAP19, ZNF273, EHMT2, SPN, EED, TRAF3IP2, TIAM2, CASP3, H3C12, COMMD3, RSL1D1, RGS19, BUD31, YEATS4, UBE2L6, THYN1, CCNA2, SNX15, EZH2, PPM1A, RAD21, LINC02249, CATR1,
SYNRG, TBX4, IMPG2, MEA1, AMD1, SRRT, ZNF324, ZFP36L2, RING1, GATB, GAST, GALNT8, KRT32, UBE2A, ZNF195, TRAPPC6A, CNOT8, HOXB8, KRT1, APBA3, SRSF7, ATF6B, FANCF, CARHSP1, VRK3,
FLJ21369, MAPKAPK5, MPC1, SRBD1, CDKN2AIP, ESRRG, GRAMD4, TTI2, ACTR5, SPIDR, GALR1, ING4, ZNF562, GRM8, YIF1B, WDCP, SH3GL3, GPR15, PCDHGB6, MPL, SPRR2C, GDPD2, AEBP1, MEFV, SLC11A1,
KIR2DS5, ACVR2B, ARHGAP45, BPIFA1, ACSM5, SCN3A, WT1-AS, MLC1, LCP1, NXF3, ADH6, CD69, CACNG1, ZNF816, HROB, MUC2, MYL11, PDE6B, MVD, LIPE, STARD3, GCK, PTPRN2, ZNF556, C8A,
NMI, KPNA5, AASS, RASA2, ESPN, DMRT1, SCAI, MKKS, RPS5, DENND1B, RPL27A, RPS11, DNAH3, ATP1B4, POLR2D, IFNA10, TLK1, SLAMF8, MCM7, MPP1, NSUN6, ZNF592, GABPB1, ESD, RFXAP,
PTP4A2, CNTN5, USE1, NELFE, NUCB2, TRMT5, RPS9, ZBED4, RPIA, FAM224A, TRPC4AP, PSMA6, ZBTB17, FBXO41, SERPINB4, COX5B, LZTFL1, NARF, GTF3A, HCRTR2, RPL23A, RNASE6, CPVL, TOE1, GTSE1,
NSD2, CCDC9, IFNA16, TM7SF3, LRAT, POLDIP3, MMP19, RFC1, MYD88, FRYL, BTF3P11, BAP1, ZNF430, CD47, CFHR5, VDAC3, RPGRIP1, DUSP13B, EDC4, CFAP20, BLMH, ARRB2, DNAAF8, RSAD1, DPF1,
DCTPP1, CSRNP2, RPL9, MCM2, GPR45, SMO, CPNE1, PLCG1, PRMT1, MED12, MAT2A, RPL23AP32, SPTLC3, DTYMK, TATDN2, ASPN, WDR48, MOBP, KIR3DS1, MAPK14, STMN3, RPUSD2, BCL7B, THAP7, TGIF2,
GRM3, RBMX, KDM1A, C9orf40, CRHR2, MYO19, HIGD1B, PCNX2, LY6G6E, CPSF6, MOS, PIN1P1, GNAQ, ARMC6, STUM, EXO5, ATP8A2, PRND, SLC25A31, SLC39A8, HSD17B8, DUX1, PRKAR1B, TREM1, CTBP1,
SIGLEC6, CRY1, OPHN1, CACNA2D3, RAD21L1, CD7, SERHL2, RIMS3, TESC, CHRNA3, DENND1C, IRAG2, ARHGAP25, CD8B, GDAP1L1, MAP2K7, ZNF154, IGHM, CR2, HINFP, LOC100286895, SEPTIN6, CD6, KBTBD11, TRANK1,
CDX2, CD48, CDK6, PRKCB, ORC1, SASH3, NLK, RUBCNL, TAFAZZIN, EIF2B5, KNL1, ZNF257, NREP, BRD3, CCDC71, TCTN2, TASP1, GRWD1, ZBTB22, CZIB, FRMD8, KIF15, ATF7IP2, CPA1, ELOVL4,
FHIT, RAD54L2, ZNF675, UCP1, PPIAL4A, MYL6B, CRACDL, GJA8, CEP57, PPP6R1, ANKRD55, TEP1, DAXX, CCNE2, PPP4R2, NMT1, ADSL, BYSL, CDC5L, IGKV4-1, RNF187, RMND5A, PPEF2, ARFRP1, SMARCD1,
H1-5, MED4, DIRAS2, CROCC, NPY4R, CAPN10, ZNF512B, USP7, NASP, ELP5, CERNA1, SCCPDH, SNRPB, MMRN1, PRKRIP1, E2F3, STRADA, MICOS10P1, RRP7A, ADH1B, WNT8B, RBM15B, GIP, ADGRE3, MSH4,
DPF2, ERCC5, CMTR1, MROH7, BARD1, GPR20, MOCS1, BCCIP, EXOSC5, CRYAA, PDS5A, FKSG49, ICAM3, DNAJC8, DFFB, RNF32, RFXANK, GBX2, RPL7, DNASE2B, LSM6, UCKL1, TCF3, SPC25, FAM111A,
KIR2DL1, RPL38, POLE, PARP8, LOC100127886, FGFR1, NFYA, HSD17B7, CBLIF, FAAP24, DHX15, GVINP1, CIAPIN1, RWDD1, ADD1, ERBB4, GSTCD, LORICRIN, ANKRD46, TRPC5, NDOR1, MCF2, HMGN4, SMARCA5, CDK5RAP1,
TIMM17B, TRDMT1, TRGV5, KRT19P2, CHEK1, MCUB, HNF4G, GAR1, HPSE2, HNRNPC, GFM1, EXOSC8, CYP2B7P, ADGRF1, AARSD1, CEPT1, LY9, YJU2, RTRAF, IFT46, TBL1Y, CYP2A13, ZNF337, TBP, DCTN3,
PPP4C, FABP2, IGLV6-57, TMSB4Y, SOX15, IFNA8, IKZF5, INSIG1, PATZ1, TP53TG1, ZNF8, CD53, LOC729164, CA3, MRPL57, KATNA1, DHX58, RAB33A, EAF2, EPHA3, DOCK2, HCLS1, SIT1, POU3F2, CD84,
IGHD, IRX5, CD38, VASH2, LEFTY2, TDRD3, NCKAP1L, PAX6, CCDC69, CYP11B2, SYCP2, PTPRC, ZNF606, MASP1, ZNF767P, UPK2, ACE2, RGSL1, LRRC20, IGKC, NPVF, VILL, BACH2, DNAH9, CENPC,
ARHGEF3, IGH, DCTN2, LRRC37A4P, TESPA1, ACAP1, DPPA4, CCL16, WDR6, SCD5, ARMCX4, EDN2, NIN, ZNF282, DDAH2, GLUL, CHAF1A, MTERF3, BOK, MX2, INSL5, SRSF6, ATP11B, CRLF3, ACAT2,
CYP3A7, ARVCF, TNPO2, MBD3, CSNK2B, FANCG, ILF2, NOP14, BID, PLXDC1, LDAH, SF3B5, OARD1, CA7, UXT, DCAF13, CLN6, SIDT1, HDHD5, CELF2, KIR2DL5A, SACK1E, DCAF11, FIP1L1, SNHG32,
NOP56, HNRNPUL1, KLRA1P, TLK2, TRIM27, RANGRF, SUGP1, RNF220, PKP1, ZNF287, RBX1, DGKE, ING1, PLCL2, HPCA, ABCE1, PRDM9, SELENOW, RAD54B, FUZ, GPR88, POLB, H4C6, KXD1, PHGDH,
PMCHL1, EGLN2, NSL1, ZNF544, RASGRP2, AKAP17A, ZMYM3, MRPL2, CCDC33, DYRK4, KIAA1654, ADAMTSL2, ACAN, FBXO34, MATN4, CASZ1, TRMT9B, MAX, SRSF3, SHFL, DMAC2, KRAS, SSNA1, TCF15, WHR1,
ATXN8OS, ZNF219, PCLAF, ANP32B, SFXN1, COPS4, STX10, FSHB, ZNF407, NPHS1, XRCC5, KIZ, CHMP6, SPRR3, USP1, POU6F1, IL2RA, CYTH2, TTYH1, PPP6R2, TGS1, TIAL1, ZFTA, MCM6, COX11,
TMPRSS11E, IMPG1, SIAH2, NINL, BORCS6, PUM2, RAD9A, PMS2P1, BRD1, FCGR3B, HCN4, CRYBB1, GNMT, FOXO4, PARD6B, ZNF484, PPOX, NDUFA6, FBXW4P1, DYM, CSNK1G2, MAML3, CT62, CCL21, URM1,
SCAND1, OGFR, TNFAIP8, POLD1, TOP3B, PCDHGA1, MUC6, MPIG6B, TNP1, EEF1B2, ARL15, LIME1, ASPA, DUOX2, TSBP1, ACTA1, TM6SF1, CAMKV, PCDH9, KIF21B, SFI1, FES, DLG4, MAP4K1, PSD4,
ZC4H2, TTLL3, IGLL3P, LAPTM5, CD79A, PCBP3, PPM1E, LTB, AKT2, LY6D, ZNF500, GPR183, PIK3IP1, ICOS, MPPED1, RAMP3, CYBB, ZNF551, GUCA1B, PHF24, CDADC1, IPCEF1, RBM17, PTMA, ADAM3A,
LPAL2, GRIN1, PUS3, SAMSN1, VAX2, ZNF136, TRAF6, FAM149A, TH, CASP5, ZNF124, GRB2, PPP5C, CYBC1, ARSD, SGSM3, PCDHB17P, IQCC, MSL1, GPD1, RND2, KRTAP5-9, BIRC5, MAP2K5, UBOX5,
TMPO, CAMK4, PMFBP1, SLC52A1, PSME2, UBE2G2, FKRP, HOXB3, PSMD3, SAP30, ADCY8, KIAA0408, UBE2O, CDT1, HTRA2, C8G, BPESC1, ALOX15B, EIF4ENIF1, ING3, KIAA0509, SLC22A1, DCLK2, SLC67A2, MZT2A,
NKIRAS2, RBM10, GIPR, KCNJ13, GUCY1B2, DGKA, JPH3, ARHGEF38, PLPBP, IGFLR1, IDH3B, ZNF493, KRT85, ZNF639, C8orf44, GPR162, RASL12, ASIP, NUP54, TOR3A, CASD1, SDR39U1, TMPRSS3, KIF5A, ZNF613,
COPG2IT1, RIC3, TEX13A, ZNF134, PXMP4, EXOSC9, PSMB3, PAQR4, SEC14L3, ARID5A, TJAP1, SINHCAF, CELA3A, PTPRA, ADH1C, TTTY14, MAGEB3, ACAA1, TMEM143, POLR2G, TRA2B, PDZRN4, WDR74, CPSF1, ASCC2,
KIR2DS2, ASS1, GLRX, NEFM, CD99, RCAN3, CYRIB, CCL18, FAF1, AOC3, MRGBP, GMEB2, MAPKAPK5-AS1, LARP7, NKAIN1, HCG4B, CTDSP1, CDS2, KIFC1, TNPO3, SLC26A1, ZNF350, MCUR1, POLR2J, TUT4,
WDR33, CSPP1, PSMD13, NDUFA2, TBC1D1, ERAP2, THAP12, DDN, CCL4, CENPO, PPP2R3C, TRPC3, H4C2, PAM16, LUC7L, UIMC1, FNDC8, AKAP8, MED20, MIIP, ADAM30, LOC284244, HMGB3P1, RUVBL2, ZSCAN2,
LOC100287590, H1-6, CYP4A22, FAM53B, NELFCD, ECSIT, PREX2, HINT1, MYC, CYP2R1, GARNL3, SMPD3, BRF1, RAF1, PHF7, DHRS9, PTOV1, ZNF85, LPO, AQP3, ZNF207, CARTPT, TMEM268, PTPN22, ALOX5AP,
INPP5D, HOXD13, FXYD6, WAS, BOLA1, ELMO1, H2AC17, PPP1R16B, BATF3, TENM1, TRIM10, TMEM106C, TM4SF20, GOLGA7, CHRD, ZNF254, PAH, SAA3P, UGT2B17, PCDHGA10, DIO1, TP53TG5, SCN2B, RUFY3, ZNF549,
MRPS15, CCNF, PSTPIP1, SYN3, CCHCR1, GNAT3, HNRNPUL2, LPA, SH3PXD2A, CD160, CRH, RANBP1, FAM117A, TRAFD1, HAGH, OR2S2, MBTD1, TIGD6, ZNF91, GPALPP1, VHL, PAK5, POP7, SFRP5, REG1A,
POLR1HASP, ST8SIA4, ALDOAP2, COPS3, GP1BA, PIGQ, GNLY, NDE1, POLD2, LBR, ZNF80, SNX29P2, UNG, EGR2, SMAD1, CHCHD2, ADAM2, WNT1, KAT6B, VPS33A, CLEC4E, ZNF672, SNRPC, MRNIP, CD22,
UFD1, POLR2C, GNAT1, PLA2R1, IGFALS, PPP4R3B, CYP2C18, ZNF444, CASR, RNF186, PCCB, SMIM14, HILPDA, TRNAU1AP, MACO1, LOC730101, CD226, GKN1, SLC27A5, GMIP, CASP10, H2AX, CELF3, RGS10, UTY,
ZNF202, ZNF580, TEDAR, LSP1, PKNOX1, VPS16, SAC3D1, PTGDR, KLHL25, PRKY, CRISP3, NDUFA3, PBOV1, KLHL1, ZNF614, KCNA1, EIF1AY, GAMT, CEACAM4, PKD2L2, AGXT, ST8SIA3, DUT, UTP18, SLBP,
ZNF117, SI, FBXW7, SMG5, CC2D2B, MTCL2, NUDT11, IL25, REEP4, TTC21B, TBPL1, SLC22A13, RAD51D, SNRK, H2BC3, HDAC1, CFAP70, CSH2, CFHR4, FCER1A, PTDSS1, BTN3A3, H2AC15, DCAF7, BRD2,
RAC2, ME2, SIM1, TDP1, PPP1R8, DPY19L1P1, GPR75, CWH43, OPRM1, LIG4, DGKQ, HEYL, ANKRD49, MLX, LIMD2, DDX11, PRR14L, MYBL2, SEMA6C, KHDRBS1, SECISBP2, ACSM1, DMC1, CCL23, RFPL1S,
DIAPH1, OR11A1, IL26, IFNW1, MYO3A, MRPS18A, CCDC25, RGS14, KCNJ9, DNAH7, FABP1, ZNF304, SLC66A3, MRPL23, TEX30, ORAI2, PRIM2, DCUN1D2, ADGRD2, TCAP, SPATA6L, KCNK10, IL37, ZNF668, SNRPA,
CDK5, THPO, TBC1D29P, AQP7, BAG1, CORO7, IGL, TAPBPL, LIPC, GPSM3, ZNF133, CAMKMT, INTS9, MAT1A, PAX4, GINS2, PHKG2, APLNR, CAPN11, TBXT, RBCK1, MYOG, DENND6B, S100A5, TOMM22,
BDH1, GUCY1B1, GABRA1, MGA, TRA2A, BBLN, C19orf53, KIAA0040, GRIA4, HGH1, CFAP68, PDCD2, PNLIP, HAUS7, VEZT, RRM1, ZNF442, KYAT3, CYP4B1, DUS1L, SLC5A12, CACNA1H, RAX, TSPO2, ANAPC5,
LNPEP, ACD, RPL13, RPL37A, CCDC28A, CYP2C8, ZNF492, EXOC6B, ADGRF5, MAGEC3, FOXH1, ZNF16, PIDD1, NHERF1, PDE6C, ENOPH1, ACTR1A, SART1, CCDC134, HMGN2, ACAD10, MAPK4, MTA2, GRIK2, SCGB2A1,
DSG1, RSBN1, LHX1, TRIM24, MSH3, UBA7, ENTREP2, RNFT2, GUCY2D, FCGBP, CHRNA6, IL9R, GMDS, ANP32A, MAEA, COL9A3, COPS6, CFAP43, GSG1, MS4A2, AHCY, HAUS4, TNFRSF13B, TNNC2, LOC57399,
GUCA2B, MCM3, MMP27, MED1, FOLR3, ADM2, TERF2IP, GLRA2, CCR8, FAU, NAT8, EXOSC1, GPR4, KRT5, ADNP2, HPR, OR2C1, KRTAP1-1, NTHL1, DDX28, PRPF39, BTC, ELP4, FLT3LG, TEX11,
SPHK2, LILRA5, DIAPH2-AS1, VRK1, LRRC1, GRIN2A, CDY1, H3C2, ENOX1, RGS6, RPS6, SLC26A3, TRIM28

Low expression (619):
RCC1L, MCCC2, ZBTB25, DOCK1, ECPAS, KDELR2, CD151, SUN1, NCKAP1, TPCN1, RAC1, EGLN1, HADHB, SMUG1, KIF3B, CTNND1, ADAM15, ITGAV, CRK, COXFA4, DEPDC1, PLXNB2, RIPK2, CAST, KCTD3,
P2RX4, ADAM9, CASK, TST, HBQ1, CDC14B, SLC2A1, MBOAT7, VCL, RAB1A, SLC33A1, REEP5, VAMP3, ATP6AP2, ITGB5, AGRN, GOLGA1, LHFPL2, DPY19L1, NPC1, DHX32, ALDH3A2, SLC17A5, PLOD3, ANKEF1,
DYNLT1, HDLBP, RETSAT, ACVR1, GNS, SLC25A13, BLVRB, CTTN, PIP4K2C, CRTAP, ANXA2, SQSTM1, SEC11A, DNM1L, SLC30A1, CAMSAP2, ATP2A2, PAM, IL6ST, PDIA6, RELB, GLG1, TSPO, CDC42EP4, ARHGEF12,
GORASP1, TBK1, AK1, SLC5A7, PON2, WDR45B, S100A13, PKM, PTPN12, APLP2, CD63, DOK5, SEPTIN10, HAP1, BHLHE40, C5orf15, PDE8A, NAGLU, TM9SF3, NPTN, COPS7A, NAA35, ANXA2P2, TNFRSF12A, ECI1,
TRIB1, HEXB, C2CD2, PIK3C2A, TNFRSF10B, LRP10, RHOBTB3, SERPINB6, LITAF, SEMA6D, HSPA5, ZNF215, CST3, VPS37C, INPP5F, TJP1, P4HA1, OCRL, RGP1, IL18RAP, PXN, PDXK, LRIF1, TMED9, PAWR,
LGALS3, GNA11, SH3BP4, EMC7, ATP6V0A1, SERINC1, MYOZ1, PPIC, SPATS2L, TRIP6, P4HA2, CAPN2, DARS2, PPP1R15A, UGGT1, TMED7, YES1, CCND1, ADIPOR1, CYFIP1, TWF1, TPP1, RERE, CCDC6, GMFB,
ATG7, JAK1, METRN, CD46, MMP7, SMAD3, PTK2, INPP5A, ACBD3, IRF6, NUDCD3, TIMP1, ATP2C1, TSLIG3A, LAPTM4A, PLOD1, TRAK2, PSMD12, ALDH9A1, TMEM106B, MXRA7, RXRA, BAG3, OSBPL9, ACSL1,
PYGL, ALAS1, UEVLD, SPATA20, AGO2, TSEN34, C1GALT1C1, NR2F2, ST7, EMC2, AHNAK, GYG1, EXT2, SNX24, LAMC1, ZNF235, PTTG1IP, MRM2, VPS26A, EPHA2, THBS3, FKBP9, INPP5J, DNAJC3, LGALS1,
PRL, DSTN, PLS3, NFKB1, YIPF6, CORO1C, PRDX6, UPP1, PGM3, RNPEP, RBFOX2, SDC1, RAB13, FAM120C, DYNLT3, IARS2, IL22RA1, LMNA, RHBDF2, FAM20B, IGF2R, ARF4, SLC9D1, APP, ENAH,
STX7, RND3, CAP2, INPP1, GNG12, LMAN1, HSP90B1, SPAG9, ADCY6, TP53I3, CDKN1A, BICRAL, SNX3, RAI14, SEMA7A, ITGB1, GFPT1, PERP, PHYH, PRSS23, SLC25A42, TUBB6, GPX2, ZYX, MAD1L1,
NXN, FTH1P5, LRRC32, LEPROT, RNASEL, DAG1, DVL3, FBXO3, STEAP1, RALB, ASPH, DERL2, DENND2B, DHODH, AMOTL2, PEA15, ACTN4, GADD45A, ANKRD28, EPRS1, APPL2, MET, KIAA0753, SKAP2, SEC62,
SCARB2, TXNDC9, SGK1, FNDC3B, SS18, LTN1, CLIP4, ARSA, ZNF778, CTNNA1, FTH1, DYNC1LI2, BCL2L10, IFNGR2, ECEL1, SH2D4A, NFIB, STX3, LPGAT1, RPE, DLAT, PORCN, SNX2, MALL, SOX10,
NPY6RP, LAMB1, RHOQ, CKAP4, GDPD3, GTF2IRD1, G6PC3, PPP1R2, SHC1, ARHGAP12, SOWAHC, GOLGA5, MT4, EGR1, BDKRB1, MORF4L2, ERI2, FAIM, AIDA, SNTB2, ZFYVE21, BAMBI, SNX7, PHLDA2, TRAK1,
SEMA4C, TNS3, ATP2B1, KIR3DL1, SH3GL1, TRMT11, HACD3, FUCA1, GOLM1, GNG10, PRKAR2A, ABR, PRCP, ANTKMT, LMF2, ACADVL, STEAP3, TSPAN4, HOMER3, PTPRO, EEF1AKMT3, GSN, DST, SLC22A5, SLC35D2,
ECE1, CTSL, EHD4, SDC4, PIGK, MFN1, DHRS1, TMED10, DNAAF5, CTSB, GAS8-AS1, TOM1L1, KANK2, MCFD2, PLOD2, NCSTN, LTBP3, HOXC6, RAB6B, GOLGA4, FEZ2, COPS2, SERPINB9, RALA, CTBP2,
CHMP3, MYBPH, WSB2, NPDC1, MYO10, SGCE, LAMP2, OPA1, ZFP36L1, TOB1, CD80, VIPR1, CLOCK, VDAC1, NOL3, DNAJC22, NQO1, S100A6, EFNA5, TSPAN6, STX12, ATP1B1, EIF3B, CPNE6, TSSK2,
GJB4, UXS1, EPS8, FOS, RHOB, DIP2C, UBE3B, MORN1, SERPINH1, GULP1, B4GALT5, MEIS2, AMMECR1, RDH14, PLA2G2E, CNTNAP1, ZMPSTE24, AMH, ZCCHC14, AKAP12, HSPB1, FMO1, TPSG1, HIF3A, EMC1,
YAP1, ACTN1, PDHX, CDC42BPB, CCL22, MAGEF1, ELF4, PXDC1, TLCD3A, STOM, FTCD, PPIEL, FPGT, GCA, PHLDA1, JUN, CLIP1, DLG5, RRBP1, FBXO28, MLF1, C11orf24, COLEC11, MOB4, PSG2,
IL1RAPL2, B4GALT2, TBC1D9, OS9, MGAT4B, MACF1, TPM1, TAGLN2, CSNK1G3, UBE2G1, KLHDC10, B3GALT5, IDO1, TFE3, HTR1F, ADPRH, TRIP4, KLF10, SCML1, TM2D1, F2R, ZNF536, PIR, PCDHB6, NBL1,
HSPA4, SEC24A, MFSD1, PCBD1, IL13RA1, PDLIM1, ASIC2, GNAI1, EEF2KMT, SLN, KDELR3, COA3, TFF2, HEBP1, FOSL1, WFS1, MICALL1, CYB5R1, GRIK4, UGCG, H3C3, ISOC2, RTL8C, SLC6A8, ITGA2,
CAV1, HBZ, PSMB5, RDH16, PDIA3, ITIH2, PLP2, PLVAP, TVP23B, AP3D1, S100A11, NOTCH2, CHODL, BCL2L2, GOLGB1, DYNLL1, NFS1, AGAP1, DUSP3, MEIS3P1, MTMR12, ARHGDIG, PARVA, TPSB2, ZMYND8,
GRN, CFLAR, PEG10, NR2F6, PRKAR1A, SEC61G, PNMA1, TM4SF4, SPR, VENTX, SSH3, TRIP10, CALD1, DRD2, MARCHF7, ALDOA, TPST1, AKAP11, IFITM3, ZSCAN9, RNF11, CNIH4, ARHGAP1, ATP6AP1, TPM3,
SYNGR3, COL6A1, S100A10, ENTR1, KLHL11, IGF2BP2, SLC13A4, RGS17, CRLF2, WWTR1, ORAI3, FOXC1, TPBG, PPP1R14D, HAAO, GRAMD2B, TM9SF2, LYL1, PNPLA4, ENO1, ITIH1, IRGC, ARL4A, OBSL1, PCDHA5,
PDZD8, MTCL1, MDFIC, SLC6A7, FZD7, MON2, MCL1, SUCO, LIM2, CLTCL1, NGRN, EXT1, AK4, FAM8A1, DNAJB2, MLN, ZNF185, HEXA, GRIK3, ZDHHC7, BNIP3, SMARCA1, KAZALD1, FAM114A1, RDX,
ELK3, TRIO, PMP22, IRF8, YBX2, CELP, PRSS8, ENDOD1, SRD5A1, IQGAP1, AMBP, NPC2, SYT2, LAMP1, ARHGAP24, IBTK, HIF1A, LANCL2, OLFML3
